# Cenani-Lenz syndrome

Organism: Homo sapiens
Source: Orphanet rare diseases and associated genes

Cenani-Lenz syndrome (CLS) is a congenital malformation syndrome that associates a complex syndactyly of the hands with malformations of the forearm bones and similar manifestations in the lower limbs.

Associated genes (2):
- APC (APC regulator of Wnt signaling pathway): disease-causing germline mutation(s), PMID:25676610
- LRP4 (LDL receptor related protein 4): disease-causing germline mutation(s) (loss of function), PMID:20381006 PMID:23636941

Identifier: ORPHA:3258
Parent terms: is a Syndrome with limb duplication, polydactyly, syndactyly, and/or hyperphalangy
